nucleoside phosphate metabolic process
Bos taurus, Gene Ontology annotations

The chemical reactions and pathways involving any phosphorylated nucleoside.

Identifier: GO:0006753
Synonyms: nucleoside phosphate metabolism
Parent terms: is a organophosphate metabolic process; is a nucleobase-containing small molecule metabolic process
Child terms with annotated genes: acyl-CoA metabolic process (54); nucleotide metabolic process (251); nucleoside monophosphate metabolic process (60); nucleoside diphosphate metabolic process (52); purine nucleoside triphosphate metabolic process (100); pyrimidine nucleoside triphosphate metabolic process (22); nucleotide-sugar metabolic process (32); coenzyme A metabolic process (14); nucleoside bisphosphate metabolic process (3); nucleoside phosphate catabolic process (88); nucleoside phosphate biosynthetic process (182)
Aspect: biological process
Further genes annotated only to more specific terms: 349
Evidence codes: IBA biological aspect of ancestor; IEA electronic annotation

Genes annotated directly (2):
- NME1 (non-metastatic cells 1, protein (NM23A) expressed in): involved in, IEA
- NUDT14 (nudix hydrolase 14): involved in, IBA
